condensed chromosome kinetochore
Homo sapiens, Harmonizome dataset COMPARTMENTS Text-mining Protein Localization Evidence Scores

A multisubunit complex that is located at the centromeric region of a condensed chromosome and provides an attachment point for the spindle microtubules. (Gene Ontology, GO_0000777)

Set type: cellular component
Association: protein-cellular component associations from automated text-mining of biomedical literature
Measurement: association by text-mining

Genes (52):
KNL1, CENPC, CENPH, MIS12, SPC24, SPC25, CENPF, CENPT, AURKB, NDC80, BCAS2, SKA3, DSN1, CENPS, SKA1, CENPE, BUB1B, NUFIP1, NUF2, SKA2, CENPL, CENPQ, CENPA, CENPN, NSL1,
CENPW, CENPU, STRA13, CSNK1D, CKAP5, HIPK3, APTX, PPP1R7, MAML1, H3-5, CENPB, LARGE1, BUB1, KIF2C, DBF4, H3-7, H3-3A, H3-3B, BUB3, PLK1, CDC7, DCTN1, LRPAP1, PLK4, INCENP,
ESPL1, HSP90AA1
